Organism: Homo sapiens
Source: Harmonizome dataset GeneRIF Biological Term Annotations
Set type: biological term
Association: gene-biological term associations from literature-supported statements describing functions of genes
Measurement: association by literature curation

Genes (3):
GUCY1A1, TP53, ZNF280B

Gene list: gucy1a3
guanylate cyclase 1, soluble, alpha 3. Soluble guanylate cyclases are heterodimeric proteins that catalyze the conversion of GTP to 3',5'-cyclic GMP and pyrophosphate. The protein encoded by this gene is an alpha subunit of this complex and it interacts with a beta subunit to form the guanylate cyclase enzyme, which is activated by nitric oxide. Several transcript variants encoding a few different isoforms have been found for this gene. [provided by RefSeq, Jan 2012] (NCBI Entrez Gene Database, 2982)
